GO term: tricarboxylic acid transmembrane transporter activity
Species: Macaca mulatta
Database: Gene Ontology annotations
Description: Enables the transfer of tricarboxylic acids from one side of a membrane to the other. Tricarboxylic acid are organic acids with three COOH groups.
Identifier: GO:0015142
Parent terms: is a carboxylic acid transmembrane transporter activity
Child terms with annotated genes: tricarboxylate secondary active transmembrane transporter activity (1); citrate transmembrane transporter activity (6)
Aspect: molecular function
Evidence codes: IEA electronic annotation

Genes annotated directly (1):
- SLC13A5 (solute carrier family 13 member 5): enables, IEA

Further genes annotated to more specific terms (5):
SFXN5, SLC35G1, SLC13A3, SLC13A2, SLC25A1
